Organism: Homo sapiens
Source: UniBind robust binding sites (part 8 of 13)
Method: ChIP-seq peaks with a well-placed motif match, within 1000 bases of a transcription start site; from most of the collection's experiments

Genes with a site, most supported first, continued:
AC018752.1, LOC124901051, PRR16, ENSG00000288766, AC113398.2, MEGF10, MEGF10-DT, ENSG00000279584, FSTL4, LINC01843, HNRNPA0, CDC23, HSPA9, CTNNA1, CTNNA1-AS1, SNORA74A, DNAJC18, CXXC5-AS1, CD14, TAF7, ENSG00000288095, ENSG00000280047, ENSG00000250407, HTR4, SLC26A2,
TIMD4, CYFIP2, PWWP2A, GABRA6-AS1, LINC01366, ENSG00000288615, SH3PXD2B, LOC105377727, CEP192P1, CDHR2, GPRIN1, EIF4E1B, TSPAN17, FGFR4, RPS20P17, AC106795.3, RMND5B, CCDC86P2, ZFP2, SNORD95, ENSG00000233937, AL033381.2, MIR4645, TUBB2B, PXDC1,
ENSG00000270504, AL136309.4, CDYL-AS1, EEF1E1, LOC105374910, ENSG00000265818, ENSG00000181355, AL445430.2, AL157373.2, ENSG00000289863, RNU6-263P, NRSN1, DCDC2, LINC02828, GMNN, SCGN, ENSG00000290217, H2AC4, ENSG00000283064, H3C7, H3C9P, BTN3A1, ZNF204P, H2BC13, H2AC13,
ENSG00000217862, H3C10, H3C11, H4C13, GABBR1, PPP1R11, PRR3, C6orf136, DDAH2, ZBTB12, SKIC2, NELFE, FKBPL, GPSM3, HLA-DOB, TAP2, ENSG00000250264, BRD2, SLC39A7, RXRB, HSD17B8, VPS52, RPS18, KIFC1, SMIM29,
SMIM29-AS1, PPARD, TEAD3, PIM1, ANKRD18EP, OARD1, MRPL2, LRRC73, MRPS18A, SCIRT, ENSG00000286417, NUDT19P4, CLIC5, RCAN2-DT, CD2AP, CENPQ, MMUT, LINC01564, FAM135A, FAM135A-AS1, CGAS, LOC124901509, RNU6-84P, AL132875.3, RNU6-444P,
ORC3, RARS2, AKIRIN2, LYRM2, CASP8AP2, ENSG00000220695, AL357139.2, LIN28B-AS1, ENSG00000290011, AL022067.1, CRYBG1, LINC02532, CD24, MTRES1, Z95118.2, WASF1, LINC02527, AL138830.1, TRAPPC3L, CALHM5, ZUP1, TRDN-AS1, NCOA7-AS1, MTCL3, VNN3P,
EYA4, ENSG00000220378, LINC01010, LINC03002, LOC124901405, LOC124900217, HECA, RPS18P10, HIVEP2, ENSG00000229017, ENSG00000289851, TAB2, ZC3H12D, ZBTB2, SYNE1-AS1, RNA5SP223, IPCEF1, AL109924.4, AL596442.4, ENSG00000249852, LOC105375118, PRKAR1B-AS2, GET4, ZFAND2A, ZFAND2A-DT,
AC073094.1, MICALL2, ENSG00000225981, MAFK, AMZ1, SDK1, AC092428.1, CYTH3, FAM220A, SMIM10L3, ENSG00000290835, RPA3, ENSG00000229970, ENSG00000244239, THSD7A, AC011891.2, AHR, ENSG00000283321, ITGB8-AS1, IGF2BP3, HOXA1, HOTAIRM1, ENSG00000276528, HOXA10-AS, ENSG00000277553,
KBTBD2, RP9P, RP9, RNA5SP229, AC008080.3, HERPUD2, HERPUD2-AS1, PSMA2, MRPL32, ENSG00000256646, RNU6-575P, DBNL, ENSG00000288746, ZPBP, ENSG00000287521, RNF138P2, SNORA15B-1, TPST1, AC005482.1, AC211476.2, GTF2IP4, TBL2, ENSG00000225969, ENSG00000279005, ENSG00000280388,
LINC03009, PTPN12, LOC100420647, CROT, STEAP1, AC000065.2, GNG11, RPL21P74, RNU7-188P, ZBED8L, ZSCAN25, STAG3, GPC2, CASTOR3P, AC254629.1, SLC26A5, DCAF13P1, LOC105375440, GPR22, LAMB1, ST7-OT4, ENSG00000225795, LINC03012, GCC1, ENSG00000292309,
STRIP2, EXOC4, ENSG00000289175, AC083862.2, PTN, RPL17P28, MRPS33, TRBV5-6, ENSG00000183122, AC006974.1, ENSG00000284048, LOC728743, RHEB, AC099552.5, ERICH1, AF067845.5, AF287957.1, ENSG00000253893, ENSG00000260093, AC034111.2, RP1L1, AF131215.2, FAM167A, LOC729732, ENSG00000284613,
ENSG00000277466, LOC100128993, ATP6V1B2, BMP1, C8orf58, LOC105379321, SLC25A37, ENSG00000253535, MIR6843, LOC105379350, ENSG00000279041, WRN, PURG, AC137579.2, ENSG00000253181, PLPBP, AC007991.2, ENSG00000254348, RNA5SP531, LOC124902078, ENSG00000228801, ENSG00000253924, AC022679.2, PLAG1, AC104350.1,
AC068389.3, MIR4470, ENSG00000270673, ARFGEF1, TRAM1, LACTB2-AS1, MSC, HNF4G, ZFHX4, AC079209.2, FABP5, SLC10A5P1, AC011773.1, COX6B1P6, NECAB1, TMEM67, ENSG00000261437, MATN2, MIR5680, LOC101927245, BAALC, FZD6, LOC101927413, ENSG00000272384, ZHX2,
LOC392266, NTAQ1, MTSS1, KCNK9, JRK, ZNF623, SACK1H, IQANK1, MIR4664, MIR6847, SCX, DGAT1, C8orf82, ENSG00000288963, AL353151.2, INSL4, AL162384.1, IL33, RNU6-319P, AL442638.1, FOCAD, MIR31HG, LINC01239, RN7SL100P, MOB3B,
ENSG00000285103, ANKRD18B, DCAF12, UBAP1, DNAI1, FAM219A, DCTN3, GALT, ENSG00000258728, LOC730098, AL162231.2, ENSG00000261215, PIGO, PIGO-AS1, ENSG00000287287, CA9, OR13E1P, OR2S1P, RECK, ENSG00000236156, DCAF10, ALDH1B1, ENSG00000286916, ENSG00000287800, ENSG00000184523,
ADGRF5P1, FRG1JP, TMEM252, PTAR1, LINC01504, RORB, AL137018.1, ENSG00000234644, VPS13A, GNAQ, PSAT1, HNRNPK, CTSL3P, LOC100420576, CKS2, LINC03062, NFIL3, SNORA84, MIR3651, ENSG00000286203, PCAT7, FBP1, TRIM14, TGFBR1, ENSG00000271086,
TEX10, GRIN3A, LOC340512, ENSG00000226825, KLF4, GNG10, SHOC1, ENSG00000237073, TMEM268, ENSG00000234692, NDUFA8, MORN5, RBM18, MRRF, OR1Q1, OR1B1, LHX2, RALGPS1, TTC16, SH2D3C, CDK9, ST6GALNAC6, PIP5KL1, LCN2, LRRC8A,
KYAT1, AL353803.4, TOR1A, C9orf78, GPR107, ENSG00000289226, DBH-AS1, ENSG00000204011, MRPS2, PIERCE1, CAMSAP1, C9orf163, FBXW5, PTGDS, ENSG00000284341, ENTPD2, TMEM203, NDOR1, NELFB, NSMF, MT-ND2, MT-TQ, MT-TM, MT-CO3, MT-ND4,
MT-ND5, MT-TH, MT-TS2, MT-TL2, AKAP17A, ARSD, PUDP, MIR4767, ENSG00000282840, GS1-600G8.3, OFD1, ENSG00000288980, CA5B, TXLNG, NHS, SCML2, PPEF1, MBTPS2, SMS, LOC392440, H2AL3, OTC, MIR1587, MKRN4P, ENSG00000223714,
EFHC2, KDM6A, KRABD4, ZNF41, ENSG00000196741, ARAF, ENSG00000289890, ZNF182, SPACA5, TBC1D25, HDAC6, PIM2, TFE3, PRAF2, MAGEH1, MIR4536-2, MIR4536-1, SPIN3, LAS1L, BMI1P1, RPL31P63, EFNB1, NALF2, FOXO4, ENSG00000225858,
BRWD3, TPMTP4, ENSG00000235425, TSPAN6, ARMCX3, DNAAF6, NUP62CL, NCBP2L, COL4A5, COL4A6, ACSL4, ENSG00000289365, KIAA1210, PGRMC1, STEEP1, Z82195.3, ENSG00000228089, GPC4, ADGRG4, VGLL1, CD99L2, ENSG00000063587, HCFC1, EMD, CMC4,
BRCC3, ENSG00000290342, ENSG00000114374, ENSG00000286009, RBMY2FP, SAMD11, KLHL17, B3GALT6, AL162741.1, ATAD3B, FNDC10, ENSG00000290854, FAAP20, MORN1, AL139246.1, RN7SL574P, THAP3, ENSG00000270330, SLC45A1, ENSG00000289914, EXOSC10, MTOR, CFAP107, KAZN-AS1, AGMAT,
ENSG00000224321, SPEN, FAM131C, ARHGEF19, ENSG00000280222, RNF186, RNF186-AS1, OTUD3, ENSG00000226664, AL139254.3, ALPL, ENSG00000271428, ENSG00000234397, ZBTB40, MIR3115, ENSG00000232298, ENSG00000255054, AUNIP, AL033528.2, UBXN11, CD52, AL512408.1, TENT5B, AHDC1, ATP5IF1,
ENSG00000290123, ENSG00000277916, SDC3, SNRNP40, KPNA6, HDAC1, TSSK3, FAM229A, MEAF6, AIRIM, RPS2P13, ENSG00000230955, POU3F1, MIR3659HG, TRIT1, TMCO2, ENSG00000287743, SLFNL1-AS1, GUCA2B, AC096540.1, ZNF691, ENSG00000237090, TMEM125, HYI, HYI-AS1,
PTPRF, DPH2, ENSG00000232467, CYP4X1, FOXD2, LINC02808, EPS15, SLC25A6P3, ZFYVE9, RPL9P12, ZYG11A, USP24, PLPP3, C8B, MIR4711, CYP2J2, RNU6-1177P, ENSG00000234204, RNU6-371P, KANK4, ENSG00000224570, DEPDC1, LRRC7-AS1, RNU7-8P, AL353651.1,
ENSG00000249237, ODF2L, CLCA2, HS2ST1, LINC01140, ENSG00000279778, GBP3, AC099063.1, ENSG00000287372, RPL5P6, EPHX4, ENSG00000289483, RPAP2, ENSG00000289544, ENSG00000288810, TRMT13, SASS6, DBT, ENSG00000230287, VAV3-AS1, AL591719.2, GPSM2, AMPD2, GSTM4, EPS8L3,
SLC6A17, SLC16A4, CD53, INKA2, WNT2B, TAFA3, PHTF1, OLFML3, LINC01779, VTCN1, SPAG17, LOC105378930, LOC105378933, AL139420.2, ENSG00000233586, AC246785.3, RNVU1-31, GPHRA, NBPF25P, ITGA10, NBPF12, ENSG00000283342, RPL7AP15, PLEKHO1, RNU2-17P,
C1orf54, SETDB1, PRUNE1, AL589765.4, HRNR, LORICRIN, S100A9, S100A12, ENSG00000238279, NPR1, RNU6-179P, RNU7-57P, ENSG00000287064, KCNN3, LENEP, ENTREP3, AL353807.2, MEX3A, HAPLN2, BCAN-AS2, CRABP2, LOC107985211, RNA5SP60, SLAMF8, SNHG28,
LOC124904434, AL121987.1, ENSG00000275801, ENSG00000289273, ENSG00000285636, ENSG00000254706, ENSG00000289713, UQCRBP2, RGS4, ENSG00000234142, RPS17P6, ANKRD36BP1, ENSG00000224896, PRRX1, FMO6P, ENSG00000233328, TNFSF18, TNFSF4, ENSG00000289425, TNR, MIR4424, LOC124900429, ENSG00000231564, TOR1AIP2, QSOX1,
NMNAT2, LOC100129573, RGS1, CFHR4, AL365258.1, NEK7, ENSG00000229747, KIF14, PTPRVP, AL592146.1, ENSG00000226330, PPP1R15B, RNA5SP74, LRRN2, RPL17P8, NUAK2, MAPKAPK2, ENSG00000271680, ENSG00000237074, CR2, MIR29C, ENSG00000289071, AC092810.3, LAMB3, HSD11B1-AS1,
SERTAD4, ENSG00000203706, ENSG00000283952, SNX25P1, AL360091.3, RPS6KC1, ENSG00000224584, GPATCH2, SPATA17, ENSG00000223375, AL360093.1, ENSG00000221571, LOC124900455, SUSD4, ENSG00000227621, PYCR2, ENSG00000255835, YBX1P9, LOC124904530, ENSG00000236636, LOC105373289, WNT9A, ENSG00000183929, LOC100421842, AL160004.1,
LINC01736, RPS24P4, AL122008.1, ENSG00000258082, MIR4753, LOC124904601, CEP170, ENSG00000224727, RNU6-947P, RNU6-1283P, SMYD3, ENSG00000229112, OR2W5, OR2T7, ENSG00000234962, PFKP, AC022535.3, RNU6-163P, LINC00705, TUBAL3, ENSG00000232807, LINC00706, ENSG00000285845, LOC105376387, GATA3,
ECHDC3, SEC61A2, ENSG00000289395, OPTN, ENSG00000289266, MCM10, RSU1, LOC105376435, ST8SIA6-AS1, PLXDC2, LOC124902388, BMI1, MSRB2, ENSG00000286924, C10orf67, C10orf67-AS1, ENSG00000223928, GPR158-AS1, RNU2-24P, ENSG00000237797, RNU6-193P, ENSG00000230425, ZNF22-AS1, ENSG00000289636, ENSG00000263482,
ANTXRL, ENSG00000230166, CSTF2T, LOC105378305, PCDH15, ENSG00000122872, LRRTM3, ENSG00000289325, AL139240.1, DNA2, ENSG00000235645, ENSG00000232142, EIF4EBP2, ENSG00000231366, C10orf105, SPOCK2, CFAP70, ENSG00000237139, SYNPO2L, ENSG00000224195, CAMK2G, SAMD8, KCNMA1, ENSG00000233871, POLR3A,
AL731555.1, AL133481.1, AL133481.3, ENSG00000214584, AC069540.2, AL603756.1, CERNA2, WAPL, WAPL-DT, SNCG, NUTM2A-AS1, LINC00863, MIR4678, ANKRD22, SLC16A12-AS1, ENSG00000221042, ENSG00000286795, SLC35G1, HELLS, SLIT1, UBTD1, ANKRD2, HPS1-AS1, ABCC2, CHUK,
ENSG00000227492, OLMALINC, ENSG00000289301, NDUFB8, ENSG00000255339, PDZD7, POLL, NPM3, FBXL15, CUEDC2, SUFU, AL121929.3, SH3PXD2A-AS1, DUSP5, ENSG00000234017, PLEKHS1, AL592546.3, AFAP1L2, FAM204A, RPL17P36, DENND10, ENSG00000282413, RPL21P16, CHST15, LHPP,
AL731577.1, EDRF1-DT, DOCK1, AL162274.1, ENSG00000229081, MIR6743, IFITM3, HRAS, LRRC56, CHID1, MOB2, AC127526.5, OR52I2, OR51D1, OR51E2, OR51F2, OR51H1, OR51L1, LOC100418885, TRIM5, AKIP1, NRIP3, NRIP3-DT, SBF2-AS1, RNF141,
IRAG1-AS1, GALNT18-AS1, TEAD1, PTH, AC009869.1, RPS13, SAA3P, ENSG00000254966, ZDHHC13, GAS2, KIF18A, C11orf91, LOC105376650, MDK, PTPMT1, OR5BN2P, OR5BA1P, ENSG00000290827, RNU6-899P, OR5B19P, FAM111B, ENSG00000289635, PATL1, MS4A14, VPS37C,
MIR4488, LOC101927495, MYRF, LINC02733, AP003064.2, STX5, STX5-DT, SLC22A25, ENSG00000256847, LGALS12, VEGFB, AP001453.1, GPR137, CATSPERZ, MAJIN, DPF2, AP000944.1, FRMD8, FAM89B, OVOL1, FIBP, FOSL1, BANF1, EIF1AD, ENSG00000289560,
RN7SL12P, ANKRD13D, POLD4, AP003419.2, CARNS1, RPS6KB2, TBX10, GLTC1, FGF19, ALG1L9P, FOLR2, ARHGEF17-AS1, SPCS2, XRRA1, THAP12, TSKU-AS1, ACER3, THRSP, ANKRD42, ANKRD42-DT, CCDC83, LOC100289518, ENSG00000254436, ENSG00000233737, ENSG00000255515,
SNORA1, SNORA8, AMOTL1, JRKL, AP003066.1, ANGPTL5, CFAP300, AP001527.1, MMP1, ENSG00000255403, ELMOD1, AP003049.2, AP003100.2, HTR3A, NNMT, LOC124902826, SIK3, AP000936.1, IL10RA, ATP5MG, AP001267.1, ENSG00000285827, VPS11, LOC124902769, NHERF4,
ENSG00000288047, TLCD5, OR8Q1P, FYRD1, NRGN, ESAM-AS1, ENSG00000260209, NAP1L1P1, GSEC, TMEM45B, JAM3, ACAD8, NINJ2, WNK1, RNU4ATAC16P, ENSG00000271500, RNU6-174P, ENSG00000256356, NDUFA9, AC005840.2, CD27-AS1, P3H3, CLSTN3, AC092745.4, AC092745.1,
ENSG00000256552, ENSG00000256904, PHC1, YBX3, TAS2R13, GPRC5D, EMP1, LOC105369668, ENSG00000290040, H4C16, MGP, ARHGDIB, RNU6-251P, STRAP, LMO3, ZKSCAN7P1, PLCZ1, EEF1A1P4, GYS2, LDHB, ENSG00000285854, ST8SIA1, AC022509.5, AC009511.1, AC012150.2,
AC009320.1, ENSG00000226472, ENSG00000290531, OVOS2P, AC084824.3, AC140847.1, LINC02963, AC090630.1, AMIGO2, PCED1B, LOC124900322, COL2A1, SENP1, AC024257.1, DDN, LMBR1L, RACGAP1, ASIC1, HIGD1C, TAMALIN, AC025259.1, KRT7-AS, ENSG00000257830, ENSG00000287051, AC121757.1,
ENSG00000257808, ATF7-AS1, ENSG00000274817, ENSG00000277129, AC023794.6, OR9R1P, DNAJC14, TMEM198B, DGKA, APOF, SNORD59A, ENSG00000258679, AC026120.3, ACKR5, AVIL, AC108721.2, KRT8P19, AVPR1A, ENSG00000279444, AC084357.2, LINC01479, ENSG00000256835, ENSG00000257287, AC090679.2, LRRIQ1,
TSPAN19, MGAT4C, EEA1, ENSG00000258251, RNU4-24P, AC007656.2, ENSG00000251844, SLC9A7P1, ENSG00000225185, AC010205.1, LINC00485, ASCL1, AC025265.2, NFYB, EID3, AC079174.1, RNU7-94P, RFX4, ENSG00000257426, MIR4496, RNU7-169P, SVOP, ENSG00000279630, AC007570.1, MMAB,
FAM222A-AS1, GIT2, TCTN1, ENSG00000257767, OAS3, RASAL1, ENSG00000257476, HRK, NOS1, PEBP1, LOC124903031, BICDL1, COX6A1, ENSG00000111780, RHOF, MTRFR, AC145423.3, AC068790.4, TOMM6P1, FZD10-AS1, FZD10, ENSG00000279581, PUS1, RNU4ATAC12P, ZMYM5,
ENSG00000279951, GJA3, GJB6, LATS2, ENSG00000235438, ZDHHC20, ENSG00000291041, PABPC3, ENSG00000289006, RNU6-78P, ENSG00000223782, LINC00543, SLC46A3, ENSG00000232117, ANKRD26P4, ATP8A2P2, RNU6-71P, SPART-AS1, EXOSC8, STOML3, LOC105370169, XTBD1P3, SLC25A15, ENSG00000215480, FAM216B,
EPSTI1, DNAJC15, AL162713.1, SMIM2-AS1, ENSG00000235285, MIR8079, AL589745.2, TSC22D1, NUFIP1, GPALPP1, RCBTB2, MLNR, SETDB2, RNU6-65P, THSD1, CKAP2, CKAP2-DT, AL159156.1, ENSG00000290963, AL158038.1, MIR548X2, LOC124900345, KLF12, ENSG00000289644, ENSG00000225579,
ENSG00000229249, NDFIP2-AS1, AL160154.1, TGDS, RN7SL164P, RNU6-83P, UBAC2, UBAC2-AS1, GPR18, NALCN, BIVM-ERCC5, DAOA, AL138689.2, AL138689.1, SOX1-OT, F10, ENSG00000233695, LINC00452, OR4K1, HNRNPC, TRAV39, TRAJ61, TRAJ59, TRAJ60, TRAJ51,
ENSG00000259054, LOC105370705, C14orf119, AP1G2, DHRS4L1, LINC03199, RPL7AP3, INSM2, SFTA3, ENSG00000270713, LOC124900349, ENSG00000258934, AL121809.2, FANCM, ENSG00000258746, ENSG00000258568, ENSG00000278009, AL591767.1, ENSG00000258711, TRIM9, STYX, BMP4, CNIH1, CGRRF1, ENSG00000258856,
LINC00216, TRMT5, SLC38A6, MAX-AS1, AL355076.2, AL157997.1, RDH11, RN7SL213P, LOC107984709, ENSG00000289626, ENSG00000258531, CCDC177, AL133445.2, ENSG00000259033, COX16, AC004825.3, ENSG00000269945, RGS6, RIOX1, AC005225.2, ABCD4, TMED10, ESRRB, ENSG00000258569, ENSG00000289347,
AC007375.3, AL135818.2, PPP4R4, SERPINA11, GSC, ENSG00000285205, DICER1, SCARNA13, BDKRB1, CINP, TECPR2, CDC42BPB, ENSG00000289207, TNFAIP2, ENSG00000259717, ENSG00000289917, ENSG00000259775, ENSG00000258851, AL049840.3, TDRD9, IGHV3-42, ENSG00000276141, ENSG00000290399, NIPA1, MIR4715,
LINC02346, AC127522.1, MTMR10, CHRM5, AC009268.2, ENSG00000231409, AC078909.1, DISP2, ENSG00000289148, CCDC32, LOC105376713, AC020661.4, ENSG00000259838, CATSPER2P1, PATL2, AC051619.6, AC090527.3, LOC124900354, ENSG00000259235, SPPL2A, MIR4713HG, AC018904.2, ENSG00000288745, AC037433.1, AC009560.1,
ENSG00000259459, AC100830.2, PDCD7, ENSG00000289992, AC013564.1, EWSAT1, SALRNA3, AC009269.3, AC009269.4, GRAMD2A, AC100835.1, ENSG00000260235, DNAJA4, DNAJA4-DT, IREB2, HYKK, ENSG00000279235, ANKRD34C, ENSG00000279719, FAH, ARNT2, AC023302.1, UBE2Q2P2, TM6SF1, AC024270.5,
AC024270.3, BNC1, SLC28A1, AC021739.2, KIF7, ZNF710, RN7SL736P, SV2B, AC106028.3, ENSG00000288872, ENSG00000258971, AC026523.1, ENSG00000287321, AC022523.1, LINC02351, FAM169BP, PGPEP1L, ENSG00000259579, LRRK1, DDX11L10, ENSG00000290010, RAB40C, FBXL16, METRN, HAGHL,
TPSP2, BAIAP3, UQCC4, TMEM204, NME3, AC005606.2, SYNGR3, PKD1-AS1, CASKIN1, E4F1, NTN3, ATP6V0C, ENSG00000259784, PDPK2P, ENSG00000289281, CLDN6, MMP25, LOC124903629, AC108134.2, OR1F2P, ENSG00000263212, GLIS2, AC023830.2, SMIM22, USP7,
AC007014.2, AC010654.1, SHISA9, AC026401.1, AC099518.6, DNAH3, SCNN1G, CCNYL7, KATNIP, GTF3C1, GSG1L, ENSG00000288656, ENSG00000289755, ENSG00000289756, RABEP2, SPNS1, ENSG00000261067, ZG16, TBX6, MAPK3, AC106782.5, ZNF747, ZNF747-DT, ENSG00000261459, ZNF785,
AC093249.2, PRR14, AC026471.3, AC142086.1, SLC6A10P, ENSG00000259983, IRX5, GNAO1, GNAO1-DT, MT1A, CPNE2, ENSG00000260148, CCDC102A, MTCH2P3, KATNB1, SPMIP8, CSNK2A2, ENSG00000261234, PDP2, FBXL8, FBXL9P, TMEM208, AC027682.4, TSNAXIP1, RANBP10,
PSMB10, ENSG00000261884, RNU6-1262P, RNU4-30P, ZFP90, LOC100420066, WWP2, MTSS2, ENSG00000262140, ENSG00000289937, ENSG00000261227, AC099508.2, ENSG00000240338, LOC100506281, ENSG00000261424, AC092376.1, CLMB, MTHFSD, FLJ30679, ENSG00000260944, AC136285.3, C16orf95, C16orf95-DT, FBXO31, MAP1LC3B,
ZCCHC14, ZCCHC14-DT, LOC101927793, VPS9D1, TUBB3, AC092143.2, DOC2B, AC144836.1, RTN4RL1, LOC101927839, UBE2G1, CXCL16, ZMYND15, AC087500.2, RABEP1, WSCD1, LOC122526780, ALOX12P2, BCL6B, SLC16A11, TMEM102, CHRNB1, SENP3, ENSG00000279174, BORCS6,
RNF222, SHISA6, MIR744, ENSG00000243686, NCOR1, LRRC75A, RNASEH1P2, AC122129.2, AC015726.1, AC004702.1, LOC100132977, ENSG00000232889, HNRNPA1P19, ENSG00000266009, NATD1, KCNJ12, AC068418.1, AC069061.2, ENSG00000263604, ENSG00000266416, AC005697.3, ENSG00000265060, LOC105371712, PPY2P, AC015917.2,
BLTP2, ENSG00000263709, RNU6-1034P, ANKRD13B, MIR4733, RN7SL45P, MIR365BHG, AC004253.2, AC024610.2, ENSG00000267312, SLFN12L, TOMM20P2, DHRS11, HNF1B, ENSG00000280177, TCAP, ORMDL3, LRRC3C, AC090844.2, ENSG00000266208, GJD3, TOP2A, ENSG00000279775, COASY, PSMC3IP,
AC067852.5, BECN1, MIR6781, TMEM106A, ARL4D, RNU6-406P, AC003102.1, GPATCH8, MEIOC, FMNL1-AS1, ENSG00000267446, ARHGAP27, KANSL1-AS1, AC040934.1, HOXB-AS1, ENSG00000239552, HOXB5, B4GALNT2, NGFR-AS1, AC009720.1, PPP1R9B, MRPL27, ENSG00000262759, AC015943.1, COX11,
STXBP4, LOC101927557, RNU7-134P, CCDC182, MRPS23, AC015813.1, OR4D1, TEX14, IGBP1C, PTRH2, VMP1, ENSG00000241913, SCARNA20, ENSG00000213228, TBX2, ENSG00000267280, LOC107985020, ENSG00000291117, ENSG00000264057, APOH, PRKCA, AC005544.1, BPTF, AC134407.1, PRKAR1A,
VCF1, MTNAP1, AC137735.2, MIF4GD, MIF4GD-DT, MYO15B, PRCD, LOC105371899, ENSG00000280122, SEPTIN9-DT, TK1, ENSG00000283914, ENSG00000262772, PVALEF, AC027601.3, BAHCC1, FSCN2, ENSG00000262831, AC024361.3, USP14, LINC01925, LOC105371956, ENSG00000266373, DLGAP1-AS3, LINC00667,
AP005210.2, RAB12, AP001033.3, ENSG00000263627, RNA5SP450, AP005271.1, ENSG00000266995, LOC100533852, ENSG00000267199, ENSG00000267032, ENSG00000267239, MIB1, RMC1, RNA5SP452, ZNF521, AC012588.1, LOC105372041, B4GALT6, CCDC178, ENSG00000267583, RPL17P45, ENSG00000267716, SLC14A1, SIGLEC15, ENSG00000286583,
LINC02837, CFAP53, MAPK4, ELAC1, ENSG00000267699, AC006305.1, ENSG00000267396, AC016229.1, AC010776.3, TNFRSF11A, DSEL, DSEL-AS1, AC026585.1, CD226, ENSG00000265352, AC090398.1, AC103808.2, LOC105372209, NFATC1, ADNP2, ENSG00000282508, ELANE, WDR18, RNU6-1223P, KLF16,
IZUMO4, MOB3A, LINGO3, SPPL2B, LSM7, CACTIN, SNORD37, EEF2, ANKRD24, HDGFL2, TICAM1, PLIN3, TINCR, SAFB2, SAFB, C3, XAB2, PET100, ENSG00000268400, CTXN1, ENSG00000269139, CCL25, ZNF121, AC008759.3, OLFM2,
SHFL, PPAN, PPAN-P2RY11, EIF3G, S1PR5, CDKN2D, RGL3, ECSIT, ENSG00000286098, ZNF433, LOC100289333, ZNF563, THSD8, ENSG00000267582, IL27RA, AC022098.2, CIB3, ENSG00000289330, AC008764.5, AC008764.7, USE1, UNC13A, FCHO1, IFI30, MPV17L2,
IQCN, ISYNA1, TMEM59L, NDUFA13, ENSG00000258674, LPAR2, ZNF93, ENSG00000269274, ZNF66, LINC00664, ZNF730, AC074135.1, ZNF91, SLC25A1P5, PDCD5, ENSG00000267725, GPATCH1, CEBPG, AC010485.1, ENSG00000257074, AC010504.1, WTIP, MAG, LINC01531, ENSG00000288731,
ENSG00000289246, ENSG00000188223, APLP1, LRFN3, CAPNS1, GGN, SPRED3, AC011455.1, FBXO17, FBXO27, ENSG00000268510, TTC9B, LTBP4, RAB4B, ENSG00000171570, CYP2T1P, AC011462.4, MIR6797, ZNF574, ENSG00000289115, ENSG00000236932, L34079.3, CADM4, AC006213.2, ENSG00000267191,
ZNF222, ENSG00000267022, ENSG00000267144, ZNF234, ENSG00000289428, PVR, BCL3, GEMIN7, RTN2, PPM1N, GIPR, ENSG00000279161, SLC8A2, AC010519.1, BICRA-AS2, CARD8-AS1, ENSG00000268186, FTL, PRMT1, LOC105372435, PNKP, ENSG00000289967, FPR3, ZNF614, ZNF836,
ENSG00000267827, AC010320.1, ZNF480, AC010320.3, ZNF610, ZNF701, ZNF888, ENSG00000269646, TTYH1, AC010327.5, ISOC2, ZNF865, ZSCAN5A-AS1, ZNF667-AS1, ZNF667, ENSG00000268205, ZNF548, ENSG00000269533, ZNF551, ENSG00000269026, ZNF552, ZNF417, ENSG00000269476, ZNF256, LOC124904784,
ZNF132, ZNF324, UBE2M, MZF1, FAM110C, ENSG00000228613, AC011995.1, ENSG00000289300, SOX11, ENSG00000224128, AC017076.1, RNF144A, KIDINS220, MBOAT2, ENSG00000290023, SNORA80B, KCNF1, LPIN1, TRIB2, AC009486.2, LRATD1, ATAD2B, ENSG00000289567, CIMIP2C, AC013472.3,
ABHD1, PREB, CAD, GCKR, AC105398.1, LCLAT1, RNA5SP90, ENSG00000228262, RNU6-951P, ENSG00000235586, GALM, TTC39DP, DYNC2LI1, LINC01833, SIX2, AC009236.2, RPL36AP14, AC073283.2, FOXN2, PSME4, ENSG00000235937, ENSG00000227799, AC012358.3, ENSG00000271707, ENSG00000212978,
DEMA1, VPS54, PELI1, LINC01800, ENSG00000226819, LINC01797, PROKR1, LOC100421347, LINC01816, FIGLA, VAX2, ENSG00000277764, RNU6-105P, DYSF, RNU2-39P, RAB11FIP5, AC010913.1, EGR4, ALMS1, ENSG00000285068, LOC112268419, DOK1, HK2-DT, MRPL19, AC068616.1,
ENSG00000228225, DNAH6, TGOLN2, ENSG00000290110, CAPG, SH2D6, PTCD3, ENSG00000214354, IGKJ5, IGKJ4, IGKJ3, IGKJ2, IGKJ1, ENSG00000240040, ENSG00000291142, TEKT4, ENSG00000233105, PROM2, ENSG00000224719, LMAN2L, LOC124900516, AC007278.1, ENSG00000236141, ENSG00000289498, MRPS9,
MRPS9-AS2, TGFBRAP1, AC108058.1, NCK2, MALL, BUB1, LOC105373554, AMANZI, IL1RN, MIR1302-3, ENSG00000287165, WASH2P, RNU6-744P, DPP10-AS1, LOC124907878, ENSG00000224967, STEAP3, INHBB, AC073257.1, LOC124907880, TFCP2L1, POLR2D, AMER3, LOC124907890, LINC03124,
MAP3K19, UBXN4, LCT-AS1, ENSG00000289974, ZEB2, ZEB2-AS1, ENSG00000275372, ACVR2A, ENSG00000232238, RPL17P13, LINC01818, LINC01817, LOC124900522, LOC105373696, GPD2, TANC1, RN7SL423P, ENSG00000230918, AC008063.2, ENSG00000280414, CIRSR, SCRN3, WIPF1, RPL21P31, RNU5E-9P,
CHROMR, DNAJC10, ENSG00000224323, ENSG00000231739, DNAH7, CCDC150, SEPHS1P6, ENSG00000227004, AC004464.1, ENSG00000290906, CFLAR-AS1, SCYL2P1, RNU6-440P, AC079354.3, SNORD70B, ENSG00000240761, NBEAL1, FASTKD2, MDH1B, MIR7845, TNS1-AS1, ENSG00000291236, AAMP, RPL19P5, CFAP65,
STK16, GLB1L, TUBA4B, AC079834.2, MOGAT1, SCG2, SERPINE2, DOCK10, ENSG00000289265, AGFG1, MIR5703, PID1, RN7SKP283, DNER, SP100, AC017104.1, ALPP, AC114812.2, AC005538.3, SPP2, LOC93463, COPS8, COPS8-DT, MIR6811, HES6,
ENSG00000202099, AC016999.1, GPC1, KIF1A, BOK, TCF15, NSFL1C, ENSG00000289183, AL109976.1, ADRA1D, SLC23A2, SHLD1, RNU1-55P, CHGB, BMP2, HAO1, JAG1, ENSG00000230990, ISM1, SLC24A3, ENSG00000287430, ENSG00000278410, LINC01726, PAX1, AL109807.1,
CST4, GGTLC1, AL078587.1, AL078587.2, LOC110467521, ENSG00000283123, FRG1BP, ENSG00000286311, BPIFB1, AL356299.2, TRPC4AP, AL356652.1, MMP24, RPRD1B, SNHG11, TOX2, AL118522.1, SDC4, TP53TG5, DBNDD2, EPPIN, EPPIN-WFDC6, CTSA, NEURL2, ELMO2,
CEBPB, RIPOR3-AS1, LOC105372668, ENSG00000235415, AL133335.2, AL109806.2, RAE1, ENSG00000225806, SYCP2, LOC105372703, MIR3195, LOC105372705, MTG2, ENSG00000289537, HRH3, AL354836.1, ENSG00000277496, NTSR1, MRGBP, TCFL5, ARFGAP1, FNDC11, GMEB2, MHENCR, PCMTD2,
TPTE, AP001172.1, LINC01549, AP000477.2, AP000235.1, MIR155, ENSG00000232855, BACH1-IT3, AP000254.2, PAXBP1, EPCIP-AS1, DNAJC28, DONSON, ENSG00000288711, AF015720.1, CLDN14-AS1, ENSG00000289221, SIM2, AP000697.1, AF129408.1, B3GALT5-AS1, AF064860.1, PCP4, BACE2, MIR3197,
AP001619.1, RSPH1-DT, AP001628.2, ENSG00000237864, MIR6070, AP001053.1, ENSG00000228709, KRTAP10-4, PTTG1IP, ENSG00000289009, ENSG00000273796, DIP2A, ENSG00000289421, S100B, ENSG00000271275, DGCR2, UFD1, SEPTIN5, SEPT5-GP1BB, GP1BB, LINC00896, RTN4R, ENSG00000289564, IGLV4-69, IGLVV-58,
ENSG00000223679, ENSG00000225413, ENSG00000275609, SMARCB1, DERL3, ENSG00000206090, AP000356.1, AP000356.2, SGSM1, ENSG00000226912, AL020994.1, AL031186.1, RHBDD3, EWSR1, SEC14L2, ENSG00000223831, RNF185, MIR3928, AL096701.3, LINC01643, HMOX1, CARD10, AL022315.1, MIR658, POLR2F,
C22orf23, TPTEP2-CSNK1E, ENSG00000291015, DDX17, AL021707.3, AL021707.5, RPL7P52, ADSL, ENSG00000284431, RNU6-495P, PMM1, TNFRSF13C, RRP7A, RN7SKP80, RRP7BP, BIK, PNPLA5, Z95331.1, LOC730668, LOC105377205, MOV10L1, SELENOO, TRABD-AS1, HDAC10, SBF1,
NCAPH2, LMF2, AC087430.1, ENSG00000199815, LOC124900561, FANCD2, ATP2B2, ENSG00000287964, RNU6-377P, MKRN2OS, NUP210, ENSG00000290044, AC087591.1, SH3BP5, MIR4270, COLQ, LINC01980, CMTM8, AC097639.1, RFC3P1, ENSG00000284669, LOC105377035, ENSG00000230084, ZNF445, CLEC3B,
TMEM158, CXCR6, FLT1P1, LTF, CCDC12, RPL17P16, MIR4443, FBXW12, ENSG00000164053, AC134772.1, P4HTM, LOC124909376, USP19, MIR5193, SEMA3B, IFRD2, HYAL3, NAA80, RNA5SP131, CACNA2D2, ALAS1, STIMATE, STIMATE-MUSTN1, SFMBT1, ENSG00000280417,
CABYRP1, LRTM1, HESX1, APPL1, PDHA1P1, FLNB-AS1, AC116036.2, CFAP20DC, ENSG00000243295, RPL10AP6, PRICKLE2-AS1, ENSG00000239926, PRICKLE2-AS3, RPLP0P8, AC097634.2, FAM86DP, ENSG00000288793, ZNF654, LOC128031834, AC109129.1, ENSG00000244652, DUBR, DIMT1P1, C3orf52, RMP64,
NEPRO-AS1, ATP6V1A, NAA50, ZNF80, POPDC2, NDUFB4, SLC49A4, PDIA5, ENSG00000288806, ENSG00000280042, KLF15, RNY3P13, LOC124906340, TMCC1-DT, AC130888.1, PSMC2P1, ACAD11, AC016931.1, SLC35G2, DZIP1L, AC016933.1, CHST2, LNCSRLR, PLSCR1, AGTR1,
CPB1, HLTF, HLTF-AS1, TM4SF4, EEF1A1P45, ENSG00000244265, P2RY13, MIR5186, AC104472.1, ENSG00000242017, AC092944.1, AC092944.3, RARRES1, LOC100287290, ENSG00000279311, ENSG00000244009, PPM1L, ENSG00000260572, NMD3, HMGN2P26, AC007849.1, RPL29P34, ACTL6A, NDUFB5, MRPL47,
ENSG00000288698, PEX5L, DNAJC19, SOX2-OT, ENSG00000241098, LAMP3, KLHL6-AS1, KLHL24, MAP6D1, LIPH, AC112907.1, ST6GAL1, ENSG00000280270, SST, ENSG00000228804, PLAAT1, AC046143.2, LOC124909475, RNU7-18P, NAA50P2, RNU6-42P, BDH1, SDHAP4, ZNF718, NEUID,
PCGF3-AS1, FGFR3, ASPNAT, DOK7, PSAPL1, HMX1, FAM86KP, RAF1P1, MED28, MED28-DT, NCAPG, DCAF16, PACRGL, LOC124900916, ENSG00000248685, AC105389.1, SGCB, ERVMER34-1, AC098868.1, ENSG00000251111, EXOC1-AS1, AC068620.2, CHAER1, IGFBP7-AS1, TMPRSS11A,
SULT1B1, ENAM, RNU6-520P, AFP, CDKL2, SDAD1, ART3, ENSG00000249278, CCNG2, CFAP299, ENSG00000250677, NKX6-1, AC108516.1, GPRIN3, AC004054.1, ATOH1, AC019131.2, ENSG00000224207, BDH2, RNU6-431P, COL25A1, SEC24B, FAM241A, MIR577, PDE5A,
LINC02502, MAD2L1, SCLT1, C4orf33, ENSG00000248397, NDUFC1, ENSG00000196951, NOAZFP, INPP4B, SMAD1-AS2, AC106865.2, TLR2, LINC02433, RXFP1, ENSG00000250027, ENSG00000248755, LOC100131553, ENSG00000177822, WWC2-AS1, ENSG00000250292, IRF2-DT, AC099343.4, ENSG00000253013, AC109517.1, SPICP4

Transcription factor: AR (androgen receptor)
